# thyrotropin-releasing hormone receptor activity

Organism: Macaca mulatta
Source: Gene Ontology annotations
Aspect: molecular function
Evidence codes: IBA biological aspect of ancestor; IEA electronic annotation

Combining with thyrotropin-releasing hormone to initiate a change in cell activity.

Genes annotated directly (1):
- TRHR (thyrotropin releasing hormone receptor): enables, IBA; IEA

Identifier: GO:0004997
Parent terms: is a G protein-coupled receptor activity
